23S rRNA (guanine(745)-N(1))-methyltransferase activity
Escherichia coli K-12, Gene Ontology annotations

Catalysis of the reaction: S-adenosyl-L-methionine + guanine(745) in 23S rRNA = N(1)-methylguanine(745) in 23S rRNA + S-adenosyl-L-homocysteine.

Identifier: GO:0052911
Parent terms: is a rRNA (guanine-N1-)-methyltransferase activity
Aspect: molecular function
Evidence codes: IEA electronic annotation

Genes annotated directly (1):
- rlmA (23S rRNA m(1)G745 methyltransferase): enables, IEA
